Gene set: LYMPH NODE
Species: Homo sapiens
Database: Enrichr library TISSUES Curated 2025
Set type: genes or proteins expressed in a tissue or cell type
Resource: https://tissues.jensenlab.org/Search

Genes (238):
AASDHPPT, ACAD11, ACAD9, ADAM19, ADAM28, ADPGK, AGTPBP1, AKIP1, ANKRD36C, ANKRD46, ANTXR2, AP1S2, APOL6, ARHGAP9, ARMC1, ATAD2, B2M, BANK1, C1RL, CAMK2N2, CAPN2, CCL18, CCL22, CCNA1, CCT3,
CD96, CDC50A, CDCA7, CHD8, CHTOP, CLEC7A, CMC2, COL6A6, COMMD3, CPAP, CPSF2, CRLF2, CRYBG3, CTLA4, CYYR1, DAPP1, DDIT4L, DDX18, DEDD, DEF6, DENND1C, DENND4C, DERL2, DGAT2, DHX40,
DIS3, DNAH6, DNAL1, DOCK8, DSTYK, DUSP22, EEF1AKMT2, EHMT1, EIF2B3, EIF3M, ELMOD3, ENY2, ERLIN1, ERLIN2, ESF1, EXOC2, FAM156A, FAM156B, FAM162A, FAM24B, FAM91A1, FAT4, FBXO8, FCAMR, FCRL1,
FCRL3, FCRL4, FCRL5, FCRLB, FNDC1, FUNDC2, FXYD6-FXYD2, GAB3, GIMAP8, GINS2, GLIPR1L2, GNG2, GOLT1B, GPR107, GPR18, GSAP, GSTK1, HELQ, HERC6, HMCES, HNRNPLL, ICMT, ICOSLG, IER5, INTS10,
IRF4, ITPR1, JAML, JCAD, KANSL1, KCNN4, KGD4, KLHL4, KRT19, LAMTOR3, LARP7, LILRB2, LOC102723996, LRRC25, LSM1, LTF, MADCAM1, MBTPS1, METTL5, MICALL2, MPHOSPH8, MREG, MRPS15, MS4A4A, MS4A6A,
MS4A7, MSANTD4, MSL2, MTERF2, MTIF3, MYD88, MYH14, MYNN, NEK9, NFKBIA, NOMO2, NPHP3, NRBF2, NSD3, NXT2, OLFML3, OSTC, OTULINL, OXR1, PAMR1, PCDH15, PCSK5, PCYOX1L, PDCL3, PDE12,
PDIK1L, PDPK1, PEDS1, PHB2, PLA2G7, PLAC8, PLEKHO1, PLVAP, PNPLA7, POLL, PPFIBP2, PPM1K, PSME3IP1, PTPRA, PXDC1, QTRT2, RAB33B, RAB3GAP2, RAB8B, RALGAPA1, RAP2A, RASSF3, RASSF4, RB1CC1, RBBP9,
RC3H2, REM1, RNF213, RNPEPL1, RORC, RSL24D1, S1PR4, SDHAF3, SEC61A1, SEPTIN10, SIGLEC10, SIGLEC7, SLAMF6, SLAMF7, SLC25A37, SLC35F2, SLC9A9, SLIRP, SMIM8, SMOC2, SPINK8, STK16, STRADA, SYDE2, SYTL2,
TADA2A, TAOK3, TBC1D23, TBX10, TBX6, TGM2, TIGIT, TIPE2, TIRAP, TM2D3, TMEM107, TMEM138, TMEM60, TMUB1, TNFRSF11A, TNFRSF17, TNFSF11, TNFSF13B, TRAPPC6B, TRIB1, TRIM56, TRIM6-TRIM34, TRMT2B, TTC7B, TXNDC5,
UBTD2, VPS29, YIF1B, ZDHHC18, ZDHHC4, ZFP62, ZNF382, ZNF514, ZNF589, ZNF641, ZNF75D, ZNF831, ZNF844
